regulation of spindle assembly
Homo sapiens, miEAA, miRPathDB GO Biological process mature

microRNAs (6):
- hsa-miR-149-5p
- hsa-miR-1911-5p
- hsa-miR-212-3p
- hsa-miR-221-3p
- hsa-miR-615-3p
- hsa-miR-92a-3p
